Organism: Homo sapiens
Source: miEAA, GO Annotations indirect mature

microRNAs (128):
hsa-let-7b-5p, hsa-let-7e-5p, hsa-miR-1-3p, hsa-miR-106b-5p, hsa-miR-1180-3p, hsa-miR-1237-5p, hsa-miR-1266-3p, hsa-miR-1277-5p, hsa-miR-1281, hsa-miR-1286, hsa-miR-142-3p, hsa-miR-145-5p, hsa-miR-1468-3p, hsa-miR-155-5p, hsa-miR-16-5p, hsa-miR-185-3p, hsa-miR-18a-3p, hsa-miR-18a-5p, hsa-miR-190a-3p, hsa-miR-199a-3p, hsa-miR-199b-3p, hsa-miR-2115-3p, hsa-miR-218-5p, hsa-miR-221-3p, hsa-miR-2682-3p,
hsa-miR-26a-5p, hsa-miR-26b-5p, hsa-miR-27b-3p, hsa-miR-30a-5p, hsa-miR-30c-5p, hsa-miR-3129-5p, hsa-miR-3173-3p, hsa-miR-323a-5p, hsa-miR-324-5p, hsa-miR-331-3p, hsa-miR-342-5p, hsa-miR-3606-5p, hsa-miR-3613-5p, hsa-miR-3658, hsa-miR-3660, hsa-miR-3664-3p, hsa-miR-377-3p, hsa-miR-378a-3p, hsa-miR-378c, hsa-miR-4256, hsa-miR-4271, hsa-miR-432-3p, hsa-miR-4426, hsa-miR-4433a-3p, hsa-miR-4433b-3p,
hsa-miR-4447, hsa-miR-4472, hsa-miR-4476, hsa-miR-4488, hsa-miR-4504, hsa-miR-4526, hsa-miR-4533, hsa-miR-454-5p, hsa-miR-4647, hsa-miR-4651, hsa-miR-4662b, hsa-miR-4664-5p, hsa-miR-4675, hsa-miR-4697-5p, hsa-miR-4725-3p, hsa-miR-4741, hsa-miR-4747-5p, hsa-miR-4768-3p, hsa-miR-4779, hsa-miR-4786-3p, hsa-miR-484, hsa-miR-486-3p, hsa-miR-5011-5p, hsa-miR-505-3p, hsa-miR-510-5p,
hsa-miR-5196-5p, hsa-miR-539-3p, hsa-miR-541-3p, hsa-miR-548aj-5p, hsa-miR-548aw, hsa-miR-548f-5p, hsa-miR-548g-5p, hsa-miR-548x-5p, hsa-miR-5680, hsa-miR-5690, hsa-miR-6073, hsa-miR-6079, hsa-miR-608, hsa-miR-615-3p, hsa-miR-654-5p, hsa-miR-671-5p, hsa-miR-6719-3p, hsa-miR-6721-5p, hsa-miR-6730-3p, hsa-miR-6737-5p, hsa-miR-6747-5p, hsa-miR-6751-5p, hsa-miR-6752-5p, hsa-miR-6756-5p, hsa-miR-6766-5p,
hsa-miR-6780b-5p, hsa-miR-6781-3p, hsa-miR-6782-5p, hsa-miR-6783-5p, hsa-miR-6798-5p, hsa-miR-6803-5p, hsa-miR-6812-5p, hsa-miR-6819-5p, hsa-miR-6828-5p, hsa-miR-6835-5p, hsa-miR-6842-5p, hsa-miR-6846-5p, hsa-miR-6848-5p, hsa-miR-6876-5p, hsa-miR-6883-3p, hsa-miR-6890-5p, hsa-miR-6891-5p, hsa-miR-7110-5p, hsa-miR-744-5p, hsa-miR-765, hsa-miR-873-5p, hsa-miR-876-3p, hsa-miR-877-3p, hsa-miR-92a-2-5p, hsa-miR-92a-3p,
hsa-miR-93-5p, hsa-miR-935, hsa-miR-96-5p

microRNA set: ATP-dependent activity, acting on RNA (GO:0008186)
